ADP binding
Homo sapiens, Harmonizome dataset GO Molecular Function Annotations 2025

Interacting selectively and non-covalently with ADP, adenosine 5'-diphosphate. (Gene Ontology, GO_0043531)

Link: http://amigo.geneontology.org/amigo/term/GO:0043531
Set type: molecular function
Association: gene-molecular function associations from curated gene annotations
Measurement: association by literature curation

Genes (29):
- SEC14L2 (SEC14 like lipid binding 2)
- ERN1 (endoplasmic reticulum to nucleus signaling 1)
- MYO9B (myosin IXB)
- MYO3A (myosin IIIA)
- MSH2 (mutS homolog 2)
- MYO18A (myosin XVIIIA)
- PGK2 (phosphoglycerate kinase 2)
- COQ8A (coenzyme Q8A)
- PCDHB16 (protocadherin beta 16)
- ABCG1 (ATP binding cassette subfamily G member 1)
- MIURF (mitochondrial elongation factor 1 upstream open reading frame)
- MYH10 (myosin heavy chain 10)
- NOD2 (nucleotide binding oligomerization domain containing 2)
- MSH6 (mutS homolog 6)
- ATP5F1A (ATP synthase F1 subunit alpha)
- ACTA1 (actin alpha 1, skeletal muscle)
- PRKAG1 (protein kinase AMP-activated non-catalytic subunit gamma 1)
- ATP5F1D (ATP synthase F1 subunit delta)
- GRID2 (glutamate ionotropic receptor delta type subunit 2)
- PGK1 (phosphoglycerate kinase 1)
- LONP1 (lon peptidase 1, mitochondrial)
- GCLC (glutamate-cysteine ligase catalytic subunit)
- MYO6 (myosin VI)
- ABCD1 (ATP binding cassette subfamily D member 1)
- PPP5C (protein phosphatase 5 catalytic subunit)
- PRKAG2 (protein kinase AMP-activated non-catalytic subunit gamma 2)
- NLRP3 (NLR family pyrin domain containing 3)
- MYH9 (myosin heavy chain 9)
- GRID1 (glutamate ionotropic receptor delta type subunit 1)
